# Synovial Fibroblast Activation by Citokines in Rheumatoid Arthritis

Organism: Homo sapiens
Source: Enrichr library Elsevier Pathway Collection
Set type: genes taking part in a curated pathway
Resource: http://www.transgene.ru/disease-pathways/

Genes (51):
IL11, IRAK1, IL17A, IL1R1, TNFRSF1B, IL1B, JUN, ANGPT2, LIF, MAP2K4, DVL1P1, IL18, CXCL12, FRAT1, TNFRSF1A, MAP2K6, AXIN1, MYD88, MMP1, MAP2K7, MAPK9, MYC, MMP13, ANGPT1, MAP3K5,
RAC1, WNT5A, TNF, MAP3K14, FOS, MMP3, NFKBIA, GSK3B, MAPK14, TNFSF11, MAP3K1, IL16, TRADD, FZD5, TRAF2, OSM, MAP2K3, IL1RAP, IRAK4, IL15, VEGFA, CTNNB1, MAP3K7, E2F1, CXCL8,
TRAF6
